GO term: pentosyltransferase activity
Species: Macaca mulatta
Database: Gene Ontology annotations
Description: Catalysis of the transfer of a pentosyl group from one compound (donor) to another (acceptor).
Identifier: GO:0016763
Synonyms: transferase activity, transferring pentosyl groups
Parent terms: is a glycosyltransferase activity
Child terms with annotated genes: NAD+ poly-ADP-ribosyltransferase activity (27); amidophosphoribosyltransferase activity (1); nicotinate-nucleotide diphosphorylase (carboxylating) activity (1); orotate phosphoribosyltransferase activity (1); purine-nucleoside phosphorylase activity (4); tRNA-guanosine(34) queuine transglycosylase activity (3); pyrimidine-nucleoside phosphorylase activity (3); NAD+-dinitrogen-reductase ADP-D-ribosyltransferase activity (1); xylosyltransferase activity (12); nicotinamide phosphoribosyltransferase activity (1); purine phosphoribosyltransferase activity (3); NAD DNA ADP-ribosyltransferase activity (3); NAD+-protein mono-ADP-ribosyltransferase activity (24)
Aspect: molecular function
Evidence codes: IEA electronic annotation

Genes annotated directly: enables, IEA (5):
F7H566, QPRT, MTAP, UPP1, PNP

Further genes annotated to more specific terms (53):
ART5, LARGE2, GXYLT2, PARP12, POGLUT2, TNKS2, LOC717978, PRTFDC1, PARP11, TIPARP, PARP6, LACC1, ZC3HAV1, SIRT6, ANKRD66, QNG1, ART1, PARP1, APRT, LARGE1, PKM, XYLT2, HPRT1, QTRT2, NEURL4,
PARP10, XXYLT1, PARP3, ART4, PARP2, PARP4, PARP14, YAF2, PARP15, PARP9, PARP8, NAMPT, PARP16, ART3, QTRT1, PPAT, UPP2, EXPH5, TNKS, GXYLT1, LOC716161, SIRT2, SIRT4, UMPS, RXYLT1,
POGLUT1, XYLT1, LOC114680148
